Gene set: KP3
Species: Homo sapiens
Database: Harmonizome dataset CCLE Cell Line Gene Mutation Profiles
Description: Human pancreatic cancer cell line, obtained from liver metastases of pancreatic tumors. (BRENDA Tissue and Enzyme Source Ontology, BTO_0003551)
Set type: cell line
Association: gene-cell line associations by mutation of gene in cell line
Measurement: gene mutation by hybrid capture sequencing

Genes (79):
- ABL2 (ABL proto-oncogene 2, non-receptor tyrosine kinase)
- ADAM28 (ADAM metallopeptidase domain 28)
- ADGRG4 (adhesion G protein-coupled receptor G4)
- AKAP12 (A-kinase anchoring protein 12)
- ALK (ALK receptor tyrosine kinase)
- ALPK2 (alpha kinase 2)
- ARID1A (AT-rich interaction domain 1A)
- ASH2L (ASH2 like, histone lysine methyltransferase complex subunit)
- ASPH (aspartate beta-hydroxylase)
- AURKC (aurora kinase C)
- BCL2A1 (BCL2 related protein A1)
- CACNB2 (calcium voltage-gated channel auxiliary subunit beta 2)
- CDK11B (cyclin dependent kinase 11B)
- CEP43 (centrosomal protein 43)
- CHRNA5 (cholinergic receptor nicotinic alpha 5 subunit)
- CLTCL1 (clathrin heavy chain like 1)
- CREB3L2 (cAMP responsive element binding protein 3 like 2)
- DTX1 (deltex E3 ubiquitin ligase 1)
- ERCC6 (ERCC excision repair 6, chromatin remodeling factor)
- EXT1 (exostosin glycosyltransferase 1)
- FLNA (filamin A)
- FLT3 (fms related receptor tyrosine kinase 3)
- FN1 (fibronectin 1)
- GNAS (GNAS complex locus)
- GRIA3 (glutamate ionotropic receptor AMPA type subunit 3)
- GUCY2C (guanylate cyclase 2C)
- HNF1A (HNF1 homeobox A)
- IL1R2 (interleukin 1 receptor type 2)
- ILK (integrin linked kinase)
- ITPR2 (inositol 1,4,5-trisphosphate receptor type 2)
- KAT6B (lysine acetyltransferase 6B)
- KRAS (KRas proto-oncogene, GTPase)
- LASP1 (LIM and SH3 protein 1)
- LEMD1 (LEM domain containing 1)
- LRRC7 (leucine rich repeat containing 7)
- MAML3 (mastermind like transcriptional coactivator 3)
- MAP2K1 (mitogen-activated protein kinase kinase 1)
- MAP3K1 (mitogen-activated protein kinase kinase kinase 1)
- MAP3K14 (mitogen-activated protein kinase kinase kinase 14)
- MAP3K20 (mitogen-activated protein kinase kinase kinase 20)
- MAP3K4 (mitogen-activated protein kinase kinase kinase 4)
- MAPK10 (mitogen-activated protein kinase 10)
- MAPKAPK3 (MAPK activated protein kinase 3)
- MYLK (myosin light chain kinase)
- NCAM1 (neural cell adhesion molecule 1)
- NCOA3 (nuclear receptor coactivator 3)
- NEK10 (NIMA related kinase 10)
- NEK3 (NIMA related kinase 3)
- NFIA (nuclear factor I A)
- NOTCH4 (notch receptor 4)
- NPM1 (nucleophosmin 1)
- NR1H2 (nuclear receptor subfamily 1 group H member 2)
- NSD1 (nuclear receptor binding SET domain protein 1)
- PAX3 (paired box 3)
- PDE4DIP (phosphodiesterase 4D interacting protein)
- PDGFRB (platelet derived growth factor receptor beta)
- PGGT1B (protein geranylgeranyltransferase type I subunit beta)
- PGR (progesterone receptor)
- PIK3C2A (phosphatidylinositol-4-phosphate 3-kinase catalytic subunit type 2 alpha)
- PMS1 (PMS1 homolog 1, mismatch repair system component)
- PRKD1 (protein kinase D1)
- PRKDC (protein kinase, DNA-activated, catalytic subunit)
- RECQL4 (RecQ like helicase 4)
- SEPTIN9 (septin 9)
- SMAD4 (SMAD family member 4)
- SPEN (spen family transcriptional repressor)
- STK31 (serine/threonine kinase 31)
- SULF2 (sulfatase 2)
- TAF1 (TATA-box binding protein associated factor 1)
- TEC (tec protein tyrosine kinase)
- TGS1 (trimethylguanosine synthase 1)
- TLK1 (tousled like kinase 1)
- TMEM123 (transmembrane protein 123)
- TP53 (tumor protein p53)
- TTBK2 (tau tubulin kinase 2)
- TTN (titin)
- UBR5 (ubiquitin protein ligase E3 component n-recognin 5)
- VEGFC (vascular endothelial growth factor C)
- VRK1 (VRK serine/threonine kinase 1)
